Human adenovirus 12: curated Gene Ontology annotations
Source: UniProt-GOA
Evidence codes: EXP inferred from experiment; IPI physical interaction; ISS sequence or structural similarity

symbiont-mediated perturbation of host ubiquitin-like protein modification (biological process, GO:0039648)
- P04491 (E1B 55 kDa protein): involved in, ISS

viral DNA genome replication (biological process, GO:0039693)
- DBP (DNA-binding protein): involved in, ISS

viral DNA strand displacement replication (biological process, GO:0039687)
- DBP: involved in, ISS

viral translational shunt (biological process, GO:0039704)
- L4 (Shutoff protein): involved in, ISS

DNA binding (molecular function, GO:0003677)
- DBP: enables, ISS

molecular sequestering activity (molecular function, GO:0140313)
- P03259 (Early E1A protein): enables, EXP PMID:27699893

protein binding (molecular function, GO:0005515)
- P03259: enables, IPI with UniProtKB:Q09472 PMID:10049825; enables, IPI with UniProtKB:Q92793 PMID:10049825; enables, IPI with UniProtKB:Q92793 PMID:10196247

ubiquitin-like ligase-substrate adaptor activity (molecular function, GO:1990756)
- P04491: enables, ISS

host cell cytoplasm (cellular component, GO:0030430)
- P04491: located in, ISS; is active in, ISS
- P36710 (Early E4 34 kDa protein): located in, ISS

host cell nucleus (cellular component, GO:0042025)
- P03259: located in, ISS
- POL (DNA polymerase): located in, ISS
- DBP: located in, ISS
- P04491: located in, ISS
- P36710: located in, ISS
- L1 (Pre-hexon-linking protein IIIa): located in, ISS

viral capsid (cellular component, GO:0019028)
- DBP: located in, ISS
